Organism: Mus musculus
Source: miEAA, GO Annotations indirect mature

microRNAs (33):
mmu-miR-10b-5p mmu-miR-5099 mmu-miR-431-5p mmu-miR-5135 mmu-miR-297a-5p mmu-miR-669e-5p mmu-miR-546 mmu-miR-694 mmu-miR-706 mmu-miR-339-5p mmu-miR-1195 mmu-miR-1193-3p mmu-miR-362-3p mmu-miR-692 mmu-miR-1967 mmu-miR-15a-5p mmu-miR-329-3p mmu-miR-181a-5p mmu-miR-673-5p mmu-miR-1199-5p mmu-miR-10a-5p mmu-miR-27a-3p mmu-miR-1843a-5p mmu-miR-709 mmu-miR-324-3p
mmu-let-7b-5p mmu-miR-27b-3p mmu-miR-3065-5p mmu-miR-3082-5p mmu-miR-3089-5p mmu-miR-139-5p mmu-miR-3074-2-3p mmu-miR-665-3p

microRNA set: smooth endoplasmic reticulum membrane (GO:0030868)
